hyp_hook
Caenorhabditis elegans, WormBase anatomy annotations

Hook, contains nucleus P10.papp

Identifier: WBbt:0004375
Parent terms: is a hook hypodermal cell

Genes expressed here (1):
- mab-5 (Homeobox protein mab-5): WBPaper00001798
